Gene list: abnormal mast cell physiology
Species: Mus musculus (genes given as human orthologs)
Database: Harmonizome dataset MPO Gene-Phenotype Associations
Description: any functional anomaly of the granulated cells found in most tissues and which contain large amounts of histamine and heparin in granules (Mammalian Phenotype Ontology, MP_0002423)
Link: http://www.informatics.jax.org/searches/Phat.cgi?id=MP:0002423
Set type: phenotype
Association: gene-phenotype associations from phenotyping studies of knockout mice
Measurement: association by various assays depending on phenotype

Genes (57):
CBLB MITF TACR1 RGS13 LILRB4 CD300LF DUSP1 CORO1A TRIB3 PTPRC DUSP2 NF1 NFATC2 HRH4 MIR142 ADORA3 CLNK LTB4R MILR1 ORAI1 FCER1A PTGDR FCER1G STXBP2 FCGR2B
FCGR2A PTGDS SAC3D1 C3 IL5 CMA1 P2RX7 PAK1 PIM1 LTB4R2 PLA2G4A KIT CD300A CCR3 NDST2 INPP5D PADI2 RHOH ABCC1 LCN2 GAB2 STIM1 WAS SPRED1 PLA2G3
VAMP8 IL2RG LAT2 MS4A2 PIP5K1B MMP24 IL4
